# HP_OPISTHOTONUS

Organism: Homo sapiens
Source: MSigDB 2026.2.Hs, Human Phenotype Ontology

Opisthotonus. Opisthotonus is defined as a dramatic abnormal posture due to spastic contraction of the extensor muscles of the neck, trunk, and lower extremities that produces a severe backward arching from neck to heel. In most cases, the trunk is elevated off the ground by a few inches. It is usually sudden in onset and can be sustained or repetitive. It can be considered a variant of decerebrate posturing involving a hyperextension of the neck, back, and limbs. [PMID:29972427]

Members (68):
AASS, ADSL, ALG11, ALS2, ASPA, ASPM, ATP13A2, BCKDHB, CARS2, CLPB, CRLF1, CYB5R3, DBT, DNM1, DTYMK, ERLIN1, EXTL3, FUS, GALC, GBA1, GCDH, GLYCTK, GNE, GRIK2, GRIN1,
HPRT1, INPP4A, ITPR1, KCNC2, KCNJ6, MCCC1, MCCC2, MOCS1, MOCS2, NDE1, NDUFA8, NFU1, OPA1, PAFAH1B1, PANK2, PI4K2A, PIGA, PLCB4, POU3F3, PSAP, PTS, SETBP1, SIGMAR1, SLC19A3, SLC39A14,
SORD, SPG11, SPTLC1, SPTLC2, SV2A, SYNE1, TARDBP, TNR, TOE1, TRMT2B, TSEN2, TSEN54, TUFM, UBQLN2, UFC1, UGDH, VPS50, VPS53

Exact source: HP:0002179
